GOMF_PEPTIDASE_ACTIVATOR_ACTIVITY_INVOLVED_IN_APOPTOTIC_PROCESS
Homo sapiens, MSigDB 2026.2.Hs, GO molecular function

peptidase activator activity involved in apoptotic process

Exact source: GO:0016505

Members (15):
CTSC CASP8 CASP8AP2 NKX3-1 APAF1 ATP2A3 NOD1 EBAG9 CASP1 BCL2L13 MAL NLRP1 CTSH NGF BEX3
